# neural plate morphogenesis (GO:0001839)

Organism: Danio rerio
Source: FishEnrichr library GO Biological Process GeneRIF
Set type: genes linked to the term through PubMed papers that mention both

Genes (10):
tcf7l1a, znfl1, chrd, gpc4, mib1, dkk1b, hoxb1b, epb41l5, pou5f3, wnt5b
